GO term: 4-galactosyl-N-acetylglucosaminide 3-alpha-L-fucosyltransferase activity
Species: Xenopus tropicalis
Database: Gene Ontology annotations
Description: Catalysis of the reaction: GDP-beta-L-fucose + beta-D-galactosyl-(1,4)-N-acetyl-D-glucosaminyl-R = GDP + 1,4-beta-D-galactosyl-(1,4)-[alpha-L-fucosyl-(1,3)]-N-acetyl-D-glucosaminyl-R.
Identifier: GO:0017083
Synonyms: galactoside 3-L-fucosyltransferase activity
Parent terms: is a alpha-(1->3)-fucosyltransferase activity
Aspect: molecular function
Evidence codes: IBA biological aspect of ancestor; IEA electronic annotation

Genes annotated directly (3):
- fut4 (fucosyltransferase 4): enables, IEA; IBA
- fut9 (fucosyltransferase 9 (alpha (1,3) fucosyltransferase)): enables, IEA; IBA
- LOC100485897 (alpha-(1,3)-fucosyltransferase 6): enables, IEA; IBA

Genes annotated directly: enables, IBA (7):
- LOC100498016 (galactoside 3(4)-L-fucosyltransferase)
- fut5 (fucosyltransferase 5)
- fut6 (fucosyltransferase 6)
- LOC100497863 (galactoside 3(4)-L-fucosyltransferase)
- fut7 (fucosyltransferase 7 (alpha (1,3) fucosyltransferase))
- fut6.2 (fucosyltransferase 6 gene 2)
- fut3 (fucosyltransferase 3 (Lewis blood group))
